# Ectropion

Organism: Homo sapiens
Source: Enrichr library DisGeNET
Set type: genes associated with a disease
Resource: https://www.disgenet.org

Genes (29):
ABCA1, ABCA12, ABHD5, ALOX12B, ALOXE3, CERS3, COL7A1, CYP4F22, DDB2, DHODH, ERCC2, ERCC6, FOXC2, GBA1, ITGA6, ITGB4, LIPN, MBTPS2, MMP1, NIPAL4, PLEC, PNPLA1, POLH, SAT1, SULT2B1,
TGM1, TWIST2, XPA, XPC
